mxl-3 (Protein mxl-3) (part 2 of 2)
Caenorhabditis elegans, TF2DNA, genes with a predicted binding site upstream

Predicted targets, continued:
ztf-31, R10D12.10, clec-113, lntl-1, K05C4.10, sri-66, srxa-8, Y57G7A.8, B0280.17, ndk-1, lido-11, K07B1.7, K03H6.1, rpb-10, ttr-28, spp-18, F10G7.12, asp-13, mps-2, egl-36, col-184, acs-13, lrpr-1, H12D21.10, frk-1,
K12B6.8, Y47H9C.15, ZK945.6, srh-40, Y116A8C.24, tsp-19, F10G7.6, Y27F2A.8, bath-28, cutl-15, T07D10.1, M176.4, fmi-1, F55C9.6, C09B8.3, srbc-17, sfxn-2, C17H12.12, ins-10, moc-1, Y65B4BL.3, cyk-1, egl-30, glb-15, mdt-22,
C32E8.9, pax-1, F07F6.2, srh-142, W08F4.13, ksr-1, npp-24, F49E10.4, alh-9, arrd-1, irld-5, F09A5.2, rmif-2, srx-66, nhr-87, F22D6.8, coh-1, hsf-2, K03D7.9, pud-2.2, srh-138, srv-7, grl-27, Y37E3.19, glr-1,
T02G6.5, sys-1, D2007.3, cbn-1, ZK1055.7, ceh-75, rnf-126, dos-3, F57A10.2, Y53H1B.2, inft-2, exp-2, F20B6.4, nspd-5, rps-18, fkh-4, F14B4.1, F21D9.2, sra-10, gphr-2, pals-10, B0563.7, tba-7, nhr-99, T27A1.1,
C14C6.5, gld-3, M70.3, dsh-2, T16G1.7, srj-13, wrt-3, ZK822.1, D2007.1, W05F2.8, oac-7, marg-1, C45B2.6, R144.11, Y37D8A.6, scrm-1, nspb-1, scpr-1, srh-283, Y62H9A.1, F45C12.9, C29F7.2, F43G9.8, best-18, W04C9.6,
F47B8.10, nhr-86, aho-3, F58B4.7, T28F3.8, sra-26, lin-49, nas-29, F59G1.4, F36H2.5, ceh-45, srh-222, F14B8.4, pms-2, C54E10.3, ZK218.3, coq-5, M03B6.4, gly-9, ZK593.2, K12C11.7, ZC13.10, fbxa-160, idpp-8, glb-10,
cest-8, glna-1, K02E2.6, M01F1.9, sepa-1, dod-22, Y105C5B.1, tos-1, fbxa-99, F25B3.2, exl-1, T23D8.3, nhr-175, Y45F10A.7, mec-9, nhr-199, F59F5.5, Y17G9B.8, Y6E2A.1, F26D10.13, W02D9.7, ZK813.7, T02H6.10, oac-23, F46F11.8,
col-72, lpr-4, R01H2.2, fbxa-131, F35A5.8, rabr-3, msp-53, col-180, comp-1, irld-63, Y102A5C.36, C01B7.5, ttr-29, C17E4.19, clec-111, F13E6.2, plk-3, sinh-1, klp-7, gfat-1, ntl-9, cnnm-3, T27E9.6, oac-19, mrpl-36,
hpo-18, Y11D7A.3, C24D10.5, bgnt-1.8, Y46H3A.5, fer-1, Y46H3D.8, C30A5.10, F49B2.7, his-56, F49E8.6, amx-2, B0457.4, Y48B6A.13, nhr-194, zhit-3, srw-43, gldi-4, ethe-1, col-125, C07A9.9, dbd-12, F56C4.1, sek-4, alh-2,
unc-36, Y32G9A.12, F26B1.5, srw-56, fbxc-28, pgph-3, F53E10.1, ttr-42, F07C4.11, mps-1, R02D5.3, srt-31, ell-1, ech-1.1, F31E9.6, Y54G2A.50, F02E9.5, math-45, srh-270, ZK1010.6, srbc-3, ZK84.4, K05B2.4, R03H10.1, F14B6.6,
rabi-1, bah-2, spe-27, K07A1.3, dhs-26, ZK484.7, C14A4.6, rpn-10, pigv-1, scrm-6, F32D8.2, mrpl-32, nex-2, R11.3, del-2, ugt-54, hlh-19, efl-1, nhr-229, spe-9, ceh-16, arrd-23, D2092.4, gale-1, epg-7,
srw-127, bnc-1, mfap-1, nlp-24, rplp-2.2, srab-13, suox-1, F07E5.5, W09D10.4, sre-2, srg-36, nstp-4, Y71G12B.3, his-63, Y18H1A.15, T05B9.2, Y54G2A.19, T28F3.5, mth-1, C55A6.1, aipl-1, srt-59, nadk-1, sup-35, gna-1,
svct-1, kcnl-3, fbxa-153, C38C3.3, F56A4.12, dct-14, srxa-5, cox-6A, T16D1.1, clp-6, nfya-1, F49F1.5, snf-9, aqp-11, magu-1, tsp-3, fbxa-67, rba-1, bub-1, Y57G7A.6, ent-1, arrd-2, ubc-17, F16G10.2, Y113G7C.1,
mksr-2, hif-1, cho-1, sft-1, F45E1.2, mrpl-50, F13G3.12, W01B6.3, tba-2, rpl-36A, Y82E9BR.8, C36B7.1, cyp-33C1, nrfl-1, C04F12.8, K02E10.5, F25E5.1, Y39A1A.2, C08B11.9, R10F2.5, end-3, F35B3.1, F17E9.4, cacn-1, F10G8.1,
oma-1, cutl-27, C27A7.9, algn-9, ttm-2, F19G12.3, C31G12.1, F46B3.1, D2092.10, tcl-2, cup-5, panl-3, F17A9.4, ndub-7, num-1, ZC395.4, pqn-11, B0491.6, C02B4.3, C44H9.6, cct-5, F22E5.12, ath-1, snx-27, gpa-5,
F45D11.15, F54D12.1, afmd-2, T22C1.11, srd-75, ZK688.1, C30F2.2, eat-16, irld-15, mrps-21, scrm-8, ins-32, R10E4.6, R04B5.5, ints-13, C24H12.6, ptr-2, F16A11.1, C07G1.6, T10H9.1, K03H1.9, nhr-48, Y34B4A.7, aagr-4, T19C9.10,
K04C2.5, vps-20, F45E1.1, R05H5.4, C08G9.2, F36D1.13, C14C11.4, F54F11.1, Y73B6BL.31, rpc-1, srh-244, lin-29, F13B6.1, lido-13, Y34D9A.8, Y106G6E.1, ppfr-2, fbxb-107, tbx-9, spe-45, Y52B11A.19, dmsr-14, osm-6, B0034.4, kat-1,
F52A8.3, ZK1053.4, ifo-1, dhs-30, K03D3.2, T26C12.1, tbb-2, F23F1.2, com-1, klp-4, smg-9, T15D6.1, gldi-5, otub-2, Y39B6A.27, T04G9.7, C09F9.1, T09E11.3, gcy-13, F46G10.1, Y4C6A.4, srd-43, nhr-144, K11H12.8, gst-14,
C41D11.3, lin-61, mrps-35, C01F1.6, C07D10.1, fbxa-89, nssp-61, lbp-4, dbr-1, gldi-9, mans-4, F16G10.3, Y37F4.5, exos-8, delm-2, tppp-1, enu-3.2, nas-32, alh-5, C14A6.7, D1081.12, daf-31, dod-17, clec-133, letm-1,
acs-12, Y43C5B.3, T20D4.8, spe-43, C54C8.3, Y49G5A.1, hlh-26, cdk-11.1, Y41E3.7, paml-1, atg-7, F54D10.4, ncr-2, C01A2.6, ZK666.14, ZC317.7, C34H4.5, F34D10.4, srv-31, eri-12, inx-11, nte-1, lurp-2, pqn-16, F15A4.10,
K03H9.1, K05F1.10, alh-12, C24D10.4, F16B12.4, C55C2.4, ints-1, Y73B6A.1, mfsd-11, srz-90, ftn-2, his-55, hrde-2, nhr-156, mrps-10, Y111B2A.27, lpr-5, pcyt-1, eri-9, dbd-5, Y38C1AB.7, nhr-230, tdpt-1, K10D2.8, F47B7.5,
nmrk-1, F48F5.6, herc-1, C04E12.2, fbxb-65, F47D12.9, kpc-1, rdl-1, camt-1, vha-3, otpl-3, clec-62, Y51A2B.4, R05C11.4, col-97, srh-269, abu-4, F26E4.7, srh-213, nssp-39, wht-7, gro-1, bath-43, F48A9.1, chil-28,
clec-191, nhr-55, ZK1010.2, mlk-1, nuaf-5, dnj-17, ikb-1, dod-23, D1086.19, rnf-1, F21F3.2, mam-8, T08H4.2, sri-53, W04A8.2, glb-20, mxl-3, Y55F3BR.11, B0513.4, nlp-71, pei-1, grh-1, sams-1, ZK896.5, ddx-17,
C06B3.1, mpz-4, spe-40, col-64, W03F11.4, arx-1, ttc-5, sgn-1, F46F5.11, srb-7, best-2, garr-1, T25G12.11, R07B1.13, F21C3.7, slc-25A18.2, grl-19, ZC581.9, ddo-3, srw-76, T21C12.8, ymel-1, cyc-2.2, nfi-1, clec-124,
mrps-11, arrd-18, nssp-23, ric-19, F21A3.4, F19H6.6, C02E7.10, usip-1, clec-53, gmd-2, sec-6, K08E7.5, set-5, lad-2, Y105C5B.18, F37A4.5, F09E5.11, gmeb-1, nlp-2, mec-19, unc-73, ztf-18, T12B5.14, C44C10.5, Y61A9LA.7,
gst-36, hasp-2, F34H10.2, fkb-4, fbxa-92, T10H10.2, F18E3.12, Y27F2A.11, dpf-6, kin-19, K02E10.4, gln-6, Y71F9AR.4, C47E8.1, F15D3.9, daf-12, col-166, F53A9.8, K03H1.13, F31A3.3, C25A1.16, F52E10.4, oct-2, F35H10.10, fbxa-148,
aaim-1, alh-8, F46H6.5, hlh-1, sru-29, Y40H7A.2, sdz-1, ser-6, nhx-8, ddp-1, B0334.20, jbts-14, Y62F5A.10, B0035.13, F38A1.11, F49C12.9, F44A6.3, gbb-1, upb-1, igcm-3, C24D10.9, mau-8, F56D5.2, nac-2, txt-4,
F49F1.12, C08F1.8, K09E4.4, C05D9.9, scl-20, set-27, col-58, R02D3.8, nsf-1, Y116A8A.6, F20B6.1, C50E10.1, fbxb-78, C13B7.6, bus-8, set-10, Y57A10A.8, prhg-1, hda-5, F56C9.6, rbm-39, C06E4.4, nlp-60, F56C9.3, C54H2.4,
msp-40, Y87G2A.13, C05A9.2, oxa-1, npr-34, nlp-51, lin-42, ari-2, F14B6.3, Y48G1C.12, C02F5.12, Y41D4B.24, B0507.2, tag-124, sec-11, T19H5.4, grd-15, fipr-23, tost-1, F30A10.15, glb-23, B0391.14, F26C11.4, K09E9.1, nhr-244,
C49G7.1, frpr-21, B0294.1, pyk-1, F33G12.6, mrpl-11, Y105C5A.1268, F11A10.6, T19E7.6, bus-19, C25E10.12, asp-19, W06B4.2, E02H1.1, F46C8.3, C03H5.5, coel-1, zfh-2, asp-1, his-47, exos-7, htp-1, C17A2.7, srab-24, C16A3.6,
rrp-8, ZK669.2, mocs-1, srr-1, C49D10.7, F55A11.6, Y69F12A.1, Y41C4A.7, K04F10.2, T20D4.19, C28D4.7, ahsa-1, ubl-5, mxt-1, Y71F9AL.11, iglr-3, cir-1, sox-3, Y66D12A.1, H12D21.9, txdc-12.1, pdhk-2, tln-1, C34B2.4, bath-21,
dim-1, cct-7, Y32B12B.2, srh-36, Y116A8C.37, F29A7.6, T04F3.3, srbc-62, R09B5.11, F14H8.8, W02H3.1, ani-1, cdc-7, R160.6, M01G12.9, fbxa-170, C42C1.3, T07D3.9, srj-53, pelo-1, smg-7, let-2, unc-83, F59B1.4, C44C10.6,
fbxb-101, meic-1, ttbk-2.1, mcm-5, nhr-17, slc-9B.1, F35E8.7, epic-3, exc-13, clc-12, ZK1240.5, dyf-13, fbxb-105, zip-5, W03G1.5, C27H5.6, H10D18.5, endu-1, K02E7.12, sri-65, mff-1, fbxb-36, usp-50, C10A4.9, immp-1,
K07G5.4, F36F2.8, C34F11.8, ech-9, srv-4, dnj-1, puf-6, chin-1, K10H10.6, C41A3.2, E02A10.3, ZK892.3, R13A5.7, dbd-19, sec-23, npr-9, F55G1.7, let-23, btf-1, clec-150, Y59E9AL.36, T28A8.6, orc-5, rars-2, Y53F4B.20,
C38C3.8, F57G4.10, C44C11.6, F43G6.17, F28H6.6, his-41, srd-49, F59D12.3, mec-18, Y38F1A.1, rsr-2, mob-3, fkb-6, adsl-1, str-162, T02G6.2, nspg-14, fbxb-28, snt-2, B0511.2, Y55F3C.10, cln-3.2, ftt-2, his-25, ncr-1,
Y17G9B.2, arrd-14, Y47H9C.8, mca-1, rbx-2, R10D12.1, K09F6.5, R05G9.3, zip-12, lipl-6, M01G12.6, F21H12.2, Y106G6E.4, Y71G12B.23, C17E4.2, exos-4.1, K04F1.1, btb-15, srd-55, C54F6.3, srh-46, srd-10, F55G7.3, F26D2.3, F52G2.3,
K11G9.5, clk-2, somi-1, hpo-33, unc-103, B0393.5, lgc-13, sde-2, K02F6.3, ZK637.14, atgp-1, srh-139, nssp-46, Y73F8A.14, T09F3.2, ifbp-1, acin-1, mpst-2, F56B3.9, T28F2.1, spp-10, F01G4.6, srsx-10, cec-8, F33H12.7,
tbx-34, F35E12.10, E01G4.5, pvf-1, T13C5.9, sdz-5, Y51H4A.13, nlp-70, dhgd-1, vit-1, F54D8.6, F11C7.2, C25G4.8, F16C3.3, Y54G2A.44, srh-172, F56D6.12, C08F8.6, W02F12.8, ercc-1, rps-23, imb-3, srg-28, Y54E10BL.1, C01A2.4,
cyn-5, frpr-19, M04B2.7, Y111B2A.1, efl-2, duox-2, gsp-3, clec-80, D1007.9, wah-1, sodh-2, nra-4, F42C5.5, nspa-9, ipla-7, ZK1053.2, srw-102, str-114, thn-3, ZC434.9, R11E3.2, F02C9.1, poml-3, vps-24, srdh-1,
T20G5.8, F09C12.8, R05H10.7, msi-1, ZK470.6, C16D9.6, snb-2, fbxb-91, srt-69, unc-122, clec-21, R04E5.7, nst-1, gpdh-3, sri-39, W02D7.5, H12I13.6, nssp-7, sar-1, Y116F11B.6, Y48D7A.1, mks-6, tbc-1, prg-2, B0310.2,
F41E6.5, F57A8.1, ttr-5, F25B4.7, fem-3, pfd-3, slc-30A5, Y51H7C.8, tric-1B.1, spe-58, str-255, C39E9.8, dig-1, slc-5A12, F49D11.10, arch-1, Y105E8A.29, Y45G5AM.6, faah-6, fbxb-61, T27A3.8, D2021.4, hira-1, his-2, srh-111,
F20E11.5, W04G5.7, cyb-2.2, R107.5, srw-103, ZK1307.4, aex-5, acdh-7, mans-2, F28C1.3, let-711, spe-57, pigu-1, Y57A10C.9, T04G9.4, C34E10.9, evl-20, rpia-1, ugt-16, C14A4.13, rpl-13, C17H12.3, obr-3, nas-15, ZK112.4,
cfim-1, sri-40, srz-104, clec-50, C54G6.2, melo-2, C05A2.4, mod-1, C43F9.4, snt-5, T05H4.15, ZK1307.3, Y55B1BL.1, F38A1.8, ZK896.4, swsn-3, snx-14, phyh-1, zig-9, C34E10.10, C02F5.2, psf-1, B0496.1, clec-52, Y19D10A.16,
Y57G11C.8, srsx-33, arc-1, folr-1, gldi-6, ztf-9, fbxa-25, aagr-2, ccpp-6, crb-3, fnci-1, C26B9.2, cyp-33C9, fbxa-62, Y54F10AM.11, F46C5.7, Y71F9AL.7, npp-25, rtkn-1, T01G1.2, nspb-2, srd-71, gskl-1, gpx-7, Y48G9A.9,
str-228, sdha-1, twk-4, dhs-18, C07A9.5, nrde-2, F33D11.1, ragc-1, F32D8.7, mdl-1, Y4C6B.2, oac-6, gcn-1, fubl-1, nhr-283, tomm-7, dsb-2, gei-4, F36A4.2, ndg-4, C53H9.2, Y45F10D.16, smi-1, C47D12.4, rbm-3.2,
Y19D10B.1, F43H9.4, nduf-11, str-131, F35H10.5, pqn-74, Y57A10B.7, gbb-2, sir-2.1, col-144, gck-2, rhr-1, rpa-1, egl-27, asah-1, Y23H5B.12, W08G11.5, T08D2.5, mcrs-1, sem-2, srz-74, tsg-101, nlp-57, B0403.3, dod-18,
F52E10.2, shn-1, pana-1, dpy-20, uev-2, srh-284, ZK669.5, his-32, irld-16, F28E10.4, nhr-162, E04A4.3, Y39B6A.32, B0302.2, AH9.1, ZK418.2, C03H12.1, ZK643.6, hgap-2, snx-6, W03C9.2, klp-17, glb-24, Y54E5A.8, F01G10.5,
chaf-2, R04B3.1, twk-48, abhd-5.1, eif-2Bgamma, srh-247, C14A6.13, frm-7, clec-95, fbxc-26, F58B3.6, copd-1, Y61A9LA.12, Y22D7AL.11, nhr-253, str-264, Y43F8B.20, srbc-24, dph-2, srx-136, F48C5.2, F52D10.6, btb-17, mkk-4, F33D4.6,
arrd-20, srh-187, txdc-9, srw-30, pygo-1, ctl-3, cbp-2, Y59H11AM.4, srh-27, hum-4, clec-70, H25P19.1, sri-31, npr-28, pas-5, AH10.4, dxbp-1, tir-1, K09C6.10, M70.1, M18.6, srlf-29, F10D11.3, H10D18.1, nsph-4.2,
col-124, Y40B10A.5, tmem-138, hbl-1, F55B12.2, srh-130, F22B7.9, pqn-65, B0563.9, lsy-2, T22F3.10, Y50C1A.2, unc-130, ZK418.10, W03F8.4, gbf-1, F28A10.2, tbc-18, bir-2, T23D5.3, ave-1, cdd-1, paa-1, cth-1, Y47G6A.9,
Y57A10A.27, F47B3.6, F01G12.1, nssp-37, snb-6, dct-17, C03H5.4, ZK1010.5, str-136, cror-2, pup-2, Y43C5B.2, ptr-3, Y6G8.15, str-254, F47B8.8, K01D12.7, gsp-4, C14B9.2, tag-290, sri-69, gyg-1, C16A11.3, nspa-5, npr-20,
clec-93, T02E1.7, egl-13, F27D4.4, gly-4, str-32, Y55D5A.2, pqn-88, C26B2.5, K09C4.1, F01G12.18, nol-16, hxk-1, cept-2, C11G10.2, Y71F9B.13, ZC317.1, mgl-2, ztf-23, vps-36, Y37H2A.1, nhx-9, ceh-58, ZK970.8, dmsr-4,
H14E04.3, nlp-25, tba-9, nhr-236, ntc-1, T18D3.9, C46C2.3, F48F7.5, F45D3.2, srw-111, faxc-1, jamp-1, rpn-1, fbxb-13, rpn-13, Y38C1AA.7, F25E2.3, Y52E8A.2, sra-2, pat-3, xbx-4, C13A2.2, C06C3.10, C32D5.12, sosi-1,
Y45F3A.1, sax-3, tnt-3, spi-3, K02D10.3, pqn-22, polg-1, C34C12.1, Y40A1A.2, paf-2, nep-24, R11D1.1, F07B10.7, T12A7.2, C09G5.7, Y92H12A.2, B0280.11, helq-1, Y32H12A.6, T20D4.15, clc-27, phy-2, fbxc-36, C33E10.5, mrpl-34,
dro-1, mrpl-41, Y58A7A.3, ZK856.5, ptr-21, sma-3, lron-12, Y106G6H.1, cyp-25A3, F07E5.4, taf-11.1, C33F10.8, B0563.6, selt-1.2, Y47H9C.12, twk-25, gpx-6, tyms-1, meg-1, Y53C12A.10, K10B3.1, F55B11.4, D2096.12, F27B3.7, ZK1290.5,
dct-5, C16C8.11, srj-20, T01H3.3, Y59E9AR.9, ngn-1, gda-1, Y62H9A.8, Y52B11A.8, str-154, cus-2, F56F4.3, H35N09.2, pign-1, Y57G11C.1143, R01H10.4, nhr-167, K09B11.5, M153.3, K11C4.2, F38B6.3, clpr-1, clec-248, ZC487.2, phac-1,
srh-83, nhr-277, fbxa-103, npp-14, nkb-2, ets-4, fbxb-52, gana-1, ncbp-1, tmem-120, dlgr-1, dnj-7, dpyd-1, ebp-2, Y38H6C.18, R102.3, ZC412.4, gphr-1, gcy-28, ZK262.19, F25H9.7, R05G9.5, spl-1, imp-3, nhr-90,
srh-211, Y66D12A.11, Y54G2A.32, nspg-7.2, Y64G10A.2, lips-5, math-31, srw-141, Y95B8A.6, rab-33, F17H10.2, sel-1, abt-2, slo-2, pid-4, F41E6.8, Y105E8A.13, irld-3, btb-2, K12H4.5, pfn-3, lfi-1, zyg-9, srd-21, spig-11,
F59A7.8, eat-5, Y39A3CL.3, cnc-2, C35D10.17, col-69, utp-20, pes-1, C01G12.7, Y71G12B.18, F26D11.12, C24F3.2, srh-118, twk-32, R07E5.5, Y52B11A.10, K05F6.4, C28C12.12, 21ur-12313, Y75B12B.1, F59A3.8, med-2, F11A5.6, F57G9.3, Y71G12B.13,
T22B7.4, cht-3, srv-32, K10C8.4, mop-25.2, W02D9.6, F36D1.4, cnnm-5, rad-54.B, gpc-2, C05D9.4, W03A5.2, T05F1.5, sru-42, asah-2, Y39G8B.1, W04B5.6, mltn-4, M02G9.4, lgc-18, mcm-3AP, F17C8.3, F38B6.2, pld-1, F59A6.12,
oat-1, cdc-6, Y51H4A.5, cua-1, F54H12.4, sbsp-1, gpx-3, K02H11.9, usp-14, tmem-145, col-113, taf-6.2, H21P03.10, spt-4, nhr-31, C17H12.8, tsen-34, W02H5.16, Y95B8A.4, C17F4.11, nhr-133, F10E7.3, clec-206, H14N18.4, nlp-91,
F35D2.6, dhp-1, srd-5, cyp-33A1, C04E6.4, srv-29, sri-47, Y57A10B.6, srz-11, Y50D4B.2, srh-55, B0496.6, srj-22, B0244.4, K09C6.9, F36H5.13, Y67D8B.3, F49D11.3, T26G10.8, mdt-19, col-94, srh-272, T23F4.5, nlp-88, K08F4.5,
Y39A1A.17, F41B4.3, Y71F9AL.9, oig-4, ZK930.4, pals-37, vig-1, srd-69, Y38H6A.1, C16C8.9, K04C1.5, F41F3.8, C56G2.4, str-69, Y54G2A.41, W01F3.2, tmem-24, T02C5.1, qns-1, C24H12.7, best-11, Y48G10A.2, D2005.1, rsu-1, R06A10.3,
pzls-1, Y82E9BR.9, K01A12.3, srx-74, htas-1, M28.4, cyn-2, toe-1, spe-42, ceh-40, F46G10.4, F22E12.1, srg-3, W10C8.4, C54D10.9, K11H12.3, B0284.3, erl-1, spd-5, his-14, fbxa-16, R05G9.1, C35E7.7, F36F2.7, F36H12.3,
hum-7, ZK265.7, nceh-1, lag-1, C06E2.1, ceh-33, nas-27, F07D3.3, glb-26, mrps-33, acs-17, nhr-249, R186.8, pcyt-2.1, pqn-2, Y47D9A.4, srv-27, msp-63, srh-248, M04G7.1, clik-1, F07C6.4, mtl-1, mes-2, Y106G6D.1,
M28.2, irld-11, tnt-2, C55C3.1, wht-8, T10H9.8, clc-33, sri-71, K12C11.1, men-1, dnbp-1, klf-3, ZK546.7, 21ur-14777, F27D4.8, myrf-1, F19H6.5, bir-1, xrn-2, F56A6.5, srw-54, K06H7.8, fntb-1, flp-32, ZC412.10,
R11A8.1, Y9C9A.16, K02F6.6, gpap-1, ZC376.8, aff-1, ubc-7, nhr-262, alh-13, W06G6.20, tiar-1, C01G12.16, zmp-3, nkcc-1, arg-1, irk-3, nhr-219, F12F6.8, vha-1, T23E1.3, ser-1, T07G12.8, eif-2Balpha, R12B2.6, lgc-33,
F12E12.1, T19H12.6, F21A3.2, W06A7.2, rgs-4, F35E2.5, nhr-57, bre-3, Y71G12B.28, clc-17, F14B8.5, Y49F6C.8, 21ur-11728, tfg-1, cdc-25.2, F21C3.6, C52E2.2, F40G12.7, swah-1, T25B9.3, nspb-8, C26E6.12, C08F8.3, irld-66, srh-170,
T22B3.3, col-96, thum-1, glrx-3, sru-13, F10D11.4, hmg-1.2, lips-17, C16C8.14, arf-1, K04G11.1, ugt-41, F59A1.6, spe-47, pbs-1, E03H12.7, B0285.6, nspg-9, emb-1, ZC190.4, neto-1, nhr-178, srh-220, Y80D3A.16, trap-3,
F54F12.1, ing-3, K07E3.9, str-123, C44B9.2, T19C3.4, F16G10.1, F09B9.5, D2096.13, ZK721.3, T28F4.4, T25E12.16, ZC15.3, C32B5.15, F45D11.16, Y62F5A.9, hlh-6, F08D12.7, nas-30, lipl-1, dhs-2, F26F4.6, ubh-3, Y62H9A.9, tag-296,
gta-1, sru-17, fln-1, C49G7.7, C50E10.2, mrpl-38, kin-35, R102.8, EGAP1.1, C34F11.2, gon-2, arx-7, srbc-43, adr-1, srg-2, C10A4.13, npax-1, srz-32, pqn-57, asic-2, Y48E1C.1, srw-94, Y32B12B.1, F33A8.7, sri-29,
srh-133, Y41G9A.5, snpc-3.3, Y43F8C.6, C45B11.6, C32E12.4, W09B6.4, ebax-1, Y49E10.4, R03G8.6, F40F12.9, C47E8.3, srbc-59, K09C6.2, Y17G9B.4, sut-2, clc-31, C36B1.11, T28A11.3, Y105E8A.2, spe-44, his-6, Y6E2A.7, unc-13, F55A3.2,
flp-33, his-26, ZC21.6, nhr-201, C51E3.9, fbxc-34, F27C1.3, pro-3, C52E2.4, rde-10, F08F3.4, T25D3.3, C06H5.8, T05B11.7, F59B10.3, szy-20, C04A11.2, Y59E9AR.8, Y7A5A.9, C35D10.6, mak-2, his-13, F35H8.1, M01A12.4, yop-1,
mlp-1, Y39B6A.43, ntl-2.2, ina-1, Y51B9A.7, Y26G10.6, sre-47, ZK675.4, D2007.2, clpr-4, mdt-6, vti-1, fipr-11, F01D5.7, tceb-3, Y6B3B.7, mars-1, F54C8.1, T12G3.4, Y32B12A.4, srlf-19, srz-48, F42A10.5, irx-1, F18H3.4,
lact-7, T23G7.2, Y53G8AM.4, nsph-2, H06H21.8, rps-5, C55A1.4, sto-6, tmc-2, B0563.8, C56A3.4, W09D6.4, Y92H12BR.4, C29H12.6, Y47H10A.4, Y76A2B.4, ant-1.3, mpk-1, ssp-28, pugs-4, C24H10.4, W05H7.1, pfn-2, acs-25, Y71A12B.10,
F41H10.5, srg-19, csc-1, phat-5, vang-1, Y53G8B.1, F13B12.7, nhr-94, drr-1, era-1, gld-4, F20A1.2, ZK1236.1, plk-1, gtnt-29, gly-8, T21C12.4, hsp-6, C05B5.4, F16G10.11, pif-1, F19B6.3, F21D5.7, pdha-1, F49E12.7,
fbxa-201, nphp-4, fipr-19, M01E5.1, rict-1, droe-8, clpr-3, K03H9.3, msrp-5, F53A3.1, ZK930.7, ubr-5, scl-10, eif-2Bdelta, sptl-1, C45G9.10, tag-68, zhit-2, copb-1, nssp-85, C25A6.1, tbx-41, abu-1, T26C5.2, C44B12.3,
C32A9.1, nlp-12, mtcu-1, W04A4.6, clec-71, K09H9.8, obr-4, mrpl-16, C34B2.3, nhr-20, daf-36, C29F5.1, srh-48, T25F10.1, egl-9, F42A10.6, spe-12, ent-2, gcy-35, C10G8.8, snx-1, uroc-1, Y75D11A.6, W05B2.7, slt-1,
asps-1, sre-33, K08C7.6, F08G12.11, oac-32, C31H5.5, nmat-1, tbx-43, C43E11.5, srz-18, F10G7.10, C08B6.14, pmpl-1, C08F8.9, epc-1, W04E12.4, R11.4, Y110A2AR.1, gst-28, D1005.2, clec-151, str-226, Y37E11AL.5, R10E4.1, his-1,
cld-9, dmd-10, nosr-1, Y69A2AR.14, fbxb-51, eaf-1, egas-1, lec-6, repo-1, glt-6, his-34, daf-18, C40A11.8, srx-13, C54F6.18, T25B9.2, srz-85, ntl-3, smex-1, C37A2.8, bra-2, F25B3.4, pkal-1, lin-44, fbxa-57,
C18H7.11, tomm-40, hlh-28, C25H3.7, H18N23.2, clec-137, strl-1, cks-1, serp-1.1, ent-7, M03E7.3, Y43F8B.14, F55G1.1, hmr-1, zip-1, W09C3.1, D1007.8, wwp-1, T25E12.6, C01B7.7, R10H10.7, ZC190.5, Y47G6A.7, ttbk-2.2, K08D10.9,
rab-30, txt-2, kars-1, tat-6, M01H9.5, T26G10.9, M03E7.1, hpo-11, tag-164, F59F3.6, madf-11, pygl-1, Y54G2A.20, Y94H6A.5, W05H9.4, dbd-17, clec-246, F54C1.8, nspe-8, fbxc-39, adh-1, serp-1.2, max-2, Y49E10.25, F47B3.1,
irld-57, sre-12, srh-148, ckb-2, asic-1, nhr-285, R02D5.8, Y71G12B.30, ndrr-2, F39E9.1, fbxc-23, C37A5.11, nhx-5, Y37E11AL.3, sec-24.2, lgc-6, F07G6.8, skr-21, srw-48, R08A2.1, srh-112, srbc-26, nhr-42, F44D12.6, pnpt-1,
cysl-4, Y40A1A.1, K12C11.6, F44E7.9, clec-204, rsp-4, F42H11.1, K01A6.5, trpl-4, T02G5.4, famk-1, sri-67, xbp-1, saeg-1, F17C11.4, F40A3.1, haf-3, dot-1.3, C34H4.1, R05D3.3, C09H5.1, inpp-1, C03C11.1, C14B1.7, acl-13,
kmo-2, clec-59, AC8.4, C29F9.12, dnj-5, srh-240, srt-35, B0454.8, F13A7.11, dct-10, sru-9, Y6B3B.1, oac-16, rpms-1, T05C3.6, F22F1.2, unc-49, F58B3.4, efk-1, msrp-6, srw-84, sue-1, D1014.2, wago-11, mif-2,
pals-30, cfim-2, mre-11, nhr-137, ZK1225.4, B0393.9, acdh-12, Y82E9BR.20, C54F6.16, Y11D7A.8, hpa-2, B0244.11, B0303.14, srh-219, xpo-2, H37A05.2, larp-5, acs-22, str-220, srh-109, C14A11.2, unc-34, clec-103, T06D4.1, tgt-2,
F17C8.7, scl-12, rec-1, VW02B12L.2, his-48, Y75B8A.32, pah-1, hsp-12.1, tric-1B.2, ZK39.10, madf-10, srsx-5, B0496.2, srab-10, T01D3.3, cyp-35A4, C41D11.4, inx-6, chil-6, alg-1, Y75B8A.6, F20C5.5, cpsf-1, C25E10.13, nape-1,
cox-5A, C05D10.4, brp-1, Y79H2A.12, tbx-11, K01H12.4, F02D8.9, Y54F10BM.3, C52G5.3, qdpr-1, F42A9.9, math-7, ttr-11, Y52D5A.2, stam-1, W10C8.5, sur-2, die-1, imp-2, T12A7.9, srh-239, glb-30, nop-1, ntl-11, T25D3.4,
rpl-31, pac-1, lgc-38, clec-239, F36D3.5, drsh-1, ptp-1, snf-2, tmem-131, Y51A2B.6, nhr-193, eif-1, ugt-38, F59A3.7, F36H5.4, T22C8.4, T26C11.4, sptl-3, mps-3, H02F09.2, nfyb-1, F58A6.9, cht-4, lido-1, W05H5.2,
algn-3, srt-41, lep-2, oac-5, inx-8, ZK84.2, F45F2.9, F25E5.16, F31F4.11, col-169, C01G6.4, sqv-1, prdx-3, lst-1, toe-2, ttr-48, C28H8.2, F58F9.3, CE7X_3.2, C33G3.4, dpy-5, del-5, R02F2.1, sma-6, sftb-6,
C47D12.2, ufm-1, pcmd-1, ZC477.3, srx-38, ifta-1, Y37E11AL.4, mrpl-44, asg-2, srh-115, nsph-4.1, srg-8, C18H7.4, ZK1098.6, pat-12, copg-1, F53C3.6, C49C3.7, gpi-1, C39B5.6, F55B11.7, W04H10.1, C47F8.5, C02F5.10, phy-3,
cpi-1, Y45G12C.16, rnh-2, rgs-9, mboa-7, F23D12.7, F46A8.8, nlp-55, Y116A8C.27, W06E11.1, lgc-27, W03C9.5, tre-5, tbx-37, W04D12.1, ZC487.1, srj-27, H12I13.2, Y22D7AR.12, B0379.7, mog-4, F14H3.4, mltn-2, sre-43, str-25,
asns-2, F53H2.3, prmn-1, F44D12.2, Y39B6A.42, zig-10, F46A8.6, F56C4.4, ola-1, ufd-1, rac-2, F21D9.4, rmh-2, C08B6.10, C49C8.1, eelo-1, lgc-54, Y73F4A.2, C46F2.1, subs-4, zif-1, C07A4.2, nhr-135, srx-5, cit-1.2,
hrpu-1, F45G2.8, gogo-1, srz-61, gei-17, ZC250.2, srw-35, W10G11.2, crn-6, srh-177, T11G6.5, srsx-40, srbc-22, myo-1, rps-13, atgp-2, nep-26, obr-2, C37C3.9, R01H2.1, vap-1, K10C9.9, scl-2, F19G12.9, M01E5.4,
ZC434.8, M03A1.8, pinn-1, F58B4.5, Y51A2B.8, zipt-2.4, K09A9.6, Y106G6H.9, str-122, C15B12.4, Y62H9A.12, dhs-24, srbc-7, srd-32, nep-19, vps-37, pgam-5, map-2, tyra-3, Y102A11A.2, dsh-1, Y56A3A.16, srh-261, Y73F8A.15, F02E9.7,
F58D5.7, Y71F9AL.6, dod-20, Y51H4A.21, str-231, flr-4, ldh-1, dhhc-14, K01A11.3, bgnt-1.6, gst-5, Y58A7A.5, C33C12.12, inx-13, pgp-11, K08D12.8, C34D4.10, vit-6, C51E3.6, T24C12.4, grl-11, bbs-8, T28C12.2, srp-5, egrh-1,
tbb-1, str-63, fbxa-222, ifta-2, T22F7.3, srg-14, F29A7.8, Y73F8A.20, Y51H7BR.8, R06A10.4, C50C3.5, T19C4.1, F12D9.2, rpl-12, octr-1, zip-11, msd-4, F16G10.6, gab-1, B0261.5, set-4, msrp-1, C46E10.9, Y51H4A.23, F35C5.4,
cest-32, pad-1, clec-187, T26H5.4, T26C11.8, cutl-20, lron-7, nssp-28, symk-1, F09C12.2, T27F6.1, Y54E2A.10, nhr-147, C50H2.5, F22B7.1, mltn-3, snb-7, tgt-1, R74.8, dgs-1, lips-2, srh-252, K02D3.2, C45H4.14, mfsd-10,
nssp-71, C36B7.6, F17E9.5, sex-1, clec-54, ccb-1, sra-13, ads-1, sca-1, gmps-1, mtcl-1, hsp-12.3, F48C1.11, T10G3.8, pal-1, cgef-1, rab-10, chup-1, F40A3.3, F48G7.12, C36E8.6, sru-12, lipl-3, gst-12, F33D11.2,
F36G3.2, ZK849.1, T05H4.3, C36C9.6, acr-9, clc-4, fbxc-25, R07E5.17, F55C9.14, pid-2, F41E7.9, C54D10.4, srw-68, best-20, srw-2, Y111B2A.21, F15G9.5, hsp-43, acr-24, irld-62, his-66, srz-82, clec-5, dlat-1, abcx-1,
F36F12.7, Y73C8C.10, kin-33, Y106G6E.8, F29D10.1, F16B12.7, nfx-1, elf-1, Y105C5A.24, F36D3.8, apl-1, W03G1.2, gly-14, C54D10.3, F57C7.4, mog-7, C01B10.9, F54D12.4, K09H9.7, grl-12, brf-1, erm-1, M01D7.1, acp-2, F56H1.3,
C27D8.2, ani-2, C17B7.9, ceh-41, rec-8, T13C5.10, kbp-2, srsy-2, zfp-3, Y45F10B.3, F32B5.1, C05B5.16, ZK899.1, Y73F8A.1159, cpsf-2, clec-127, T08B1.1, sdz-28, fbxa-116, F22B5.6, rpl-28, F36D4.4, cutl-16, F13D11.3, F23C8.11,
ser-2, W09C2.8, R07H5.9, gtnt-26, taf-11.3, F31D5.7, ZK354.9, T13G4.1, C15H11.1, C10B5.3, hot-1, C37A5.3, ssp-35, mrpl-23, F22B3.10, dlk-1, spe-8, dct-18, Y43F8B.2, alh-11, Y25C1A.6, F22H10.6, ZC204.12, ins-3, 21ur-9334,
erfa-1, lips-16, srh-99, R04B5.1, dip-2, C50B6.7, Y40B10A.9, nas-21, enu-3.3, lim-8, frpr-18, W08G11.1, srt-40, B0250.18, egg-5, ints-4, ZK930.5, F26F2.7, nud-2, oac-50, hlh-8, F52G3.5, F55C12.4, D2045.9, F39H12.1,
C18B10.6, pdk-1, Y92H12BM.1, F44E7.5, K08B5.2, C17E7.4, R04B5.11, Y50E8A.2, T06D8.10, str-13, ssp-36, jun-1, T07F8.4, pdcd-2, sgcb-1, K02B7.3, rhy-1, kin-4, pugs-9, F48E3.9, T20F5.8, C51E3.10, klp-12, par-3, F43E12.1,
srx-135, fbxb-114, Y73E7A.3, ech-3, F17A2.4, K11H3.4, srm-1, smu-1, C54G4.3, msp-64, madd-3, R11G10.3, T01D1.4, dve-1, F58B4.2, F54E2.2, cpb-3, F16H6.9, ampd-1, F10G7.5, nath-10, hrg-11.3, F21D5.3, Y37E11B.9, spig-12,
arl-8, F11G11.4, srz-38, odr-4, srx-80, C39F7.5, rbpl-1, K08H2.2, Y57G11C.18, K08H2.4, C47E12.2, F53G2.1, ZK867.2, cbs-2, his-30, T09A5.15, idpp-14, gldi-11, C52E4.7, K10B4.3, nlp-46, F13D12.10, T08B6.4, K02A6.3, npp-9,
spd-1, B0272.4, nep-16, C52E2.5, lgc-16, F25A2.1, C53A3.3, znf-593, F13H10.3, Y75B7AR.1, cylc-2, W01H2.2, F53B3.6, Y6G8.5, F13H6.4, F10C1.8, R09E10.1, F10C1.9, srg-44, W09C5.1, nhr-254, C47G2.4, R106.5, C15B12.9, W09G12.8,
T26C12.3, vha-9, aexr-1, fbxa-137, E02D9.1, nhr-89, srw-67, ifas-1, Y39A3CL.4, nlp-48, C18H7.7, fbxa-155, T01G5.6, hcp-1, clec-115, fbxl-4, Y51B9A.5, rbm-5, vab-15, F38B7.10, srh-39, smrd-1, nlp-50, C33A11.2, B0207.7,
paqr-1, M03B6.1, gpaa-1, irld-37, Y32G9A.3, ppm-1.A, lin-36, rpc-11, C25A8.5, F48G7.5, srj-29, col-155, sec-31, F44F4.10, Y41D4A.7, nhr-268, F34H10.1, F10E9.2, K10C2.6, VY35H6BL.2, Y116A8C.465, Y66D12A.10, wago-2, F16B3.3, pag-3,
scd-1, T11F9.22, F36D1.6, Y48G8AR.3, tag-131, uso-1, F59H6.2, cdap-2, ZK938.3, T19C4.5, pho-13, ldb-1, fil-1, smg-1, lnp-1, M04G7.2, F45D3.4, noca-2, R02F11.1, tpk-1, ptc-2, cpg-9, F13D12.8, nssp-76, C32E8.1,
F01F1.3, mltn-13, K09F6.9, dnj-18, C18E3.4, F59B10.2, T23F4.2, Y47D3A.20, tag-293, kreg-1, K10H10.7, morc-1, fbxb-97, spe-21, F54D5.3, gei-3, trx-5, arrd-13, C02G6.3, F36A4.11, nstp-5, smd-1, rom-1, T02H6.3, F20D1.3,
Y57E12AL.2, tbc-8, nep-17, nbet-1, mrp-8, C49C3.20, K10D3.6, btb-18, enu-3.5, cyn-6, his-43, Y37D8A.5, C25F6.8, mltn-1, K02A2.1, idpp-16, inx-15, tbc-14, Y73B3A.9, C53B7.6, sssh-1, T26E3.6, C26B2.2, M04B2.4, nlp-68,
T05C12.15, nssp-70, cyp-37A1, sek-3, memb-1, pdtf-1, Y51F10.7, atg-9, srh-147, ari-1.4, C10A4.2, Y51B9A.8, srx-6, E02H9.6, F56D2.8, irld-9, gcl-1, gtnt-28, W05B2.2, F36D1.14, cor-1, crh-2, C55C3.8, C06A5.3, K03B4.6,
CD4.8, dsl-2, ptr-12, ppcd-1, cutl-9, C46H11.2, hrg-4, R02C2.7, Y57A10C.11, bca-2, K09C8.2, C35A5.11
